Structure: CP9
Species: Caenorhabditis elegans
Database: WormBase anatomy annotations
Description: Male specific interneuron, project into preanal ganglion
Identifier: WBbt:0004887
Parent terms: is a CP neuron

Genes expressed here (8):
- egl-8 (1-phosphatidylinositol 4,5-bisphosphate phosphodiesterase;1-phosphatidylinositol 4,5-bisphosphate phosphodiesterase beta egl-8;Phosphoinositide phospholipase C): uncertain, WBPaper00026608
- flp-12 (FMRF-Like Peptide): WBPaper00024197
- flp-3 (TPLGTMRF-amide): WBPaper00024197; WBPaper00060815
- flp-8 (FMRF-Like Peptide): WBPaper00024197
- itr-1 (Inositol 1,4,5-trisphosphate receptor itr-1): uncertain, WBPaper00026608
- lin-29 (C2H2-type domain-containing protein;Zinc finger transcription factor lin-29): WBPaper00003403
- tph-1 (Biopterin-dependent aromatic amino acid hydroxylase family profile domain-containing protein): WBPaper00060815
- unc-55 (Nuclear hormone receptor unc-55): WBPaper00032054
